Gene set: PMC3607232-mmc3.xlsx-RUNX1 Targets In K562 And SEM-x RUNX1
Species: Homo sapiens
Database: Enrichr library Rummagene transcription factors
Study: PMC3607232
Set type: gene sets mined from supplementary tables of open-access papers
Resource: https://rummagene.com/

Genes (219):
ID3, DDX5, ACRBP, TSC22D1, ABHD2, CD248, ZNF672, PTTG1IP, BLTP3A, DUSP5, CALU, RNF145, ARHGAP15, LY6G6C, IER3, XYLT2, MADD, TGOLN2, TOR3A, PDGFB, SLC9A5, XIRP1, CLDN12, CCL4L2, MCEMP1,
LRP10, KANSL2, EIF5, FLNC, HVCN1, ADAM10, BCOR, USP9X, CCRL2, DIAPH1, NUMB, TM7SF2, LASP1, SPRY2, WBP1L, SLC16A1, RTCA, METTL25B, FGF17, TLN1, CREB3, MEF2D, CDC42SE1, CTSB, PRSS3P2,
ACTN1, LRRC8A, NPC1, ICAM1, TPP1, SLC6A6, ZSWIM8, BSDC1, TCIRG1, PDIA3, RASSF5, LCP1, ST3GAL2, MSN, ATF6B, CCL2, H6PD, TNFRSF9, EGR3, SLC7A8, CLCN3, CCZ1, MINPP1, CD55, ATP2A3,
STAT2, PTGS1, TMEM185A, TSPAN17, ADGRE5, SYP, BCL2L1, SH2D2A, CKLF, AMPD3, MAPKAPK2, SLC38A2, TM9SF2, CCL3L1, HMGCR, STX1A, ACSL1, ZNF880, LY6E, IGF2R, SPARC, CLDND1, CCR7, INPP5K, SEMA7A,
A2M, BCR, PSD4, TRIM8, ATP6V0A2, TDG, TAPBP, CTNNB1, GADD45A, TLNRD1, MAN1A1, SPOCD1, TMEM63B, CD300C, METRNL, CCL4L1, CTSA, TMEM164, MCFD2, ECM1, FADS1, ARL6IP1, SPRY4, ANTXR2, IFRD2,
TOR1A, JUNB, SERINC3, PTK2B, PRSS1, MYH9, CCL3L3, B4GALT5, PRSS3, TSPAN31, LAPTM4A, FCGR2A, BTG2, HOMER1, TRPV2, RNF122, TMEM63A, CALCOCO1, GRAP2, TMEM185B, LAMP2, MSMO1, MYO1D, PLAUR, SPACDR,
ITGAV, CCL4, CYB561A3, FADS3, TRIB1, ACSL3, CCL3, SMOX, MGAT3, NTRK1, VEGFA, GBA1, PLA2G15, HSP90B1, GIPR, MT2A, AHCYL1, HS2ST1, NR4A1, SLC46A3, SLCO2B1, SUSD6, CCZ1B, JOSD1, FURIN,
ITGAX, TGFB1, PRCP, CD9, TMBIM6, MCAM, CHD4, PRSS2, CD44, ST6GAL1, IL27RA, GUSB, VCL, ADGRE2, HSP90B2P, FLNB, ACVR1B, SLC20A1, CD164, EHD1, RNASET2, TMEM138, CMTM6, EPHB6, CCL18,
PIK3CG, BMP1, TSPAN3, CD69, PLD3, M6PR, GNS, LPAR5, CFLAR, LMAN1, TMEM87B, RDH10, MT1X, PRF1, CAP1, TMEM144, F11R, SLC27A2, CYTH1
